Organism: Mus musculus
Source: Enrichr library MGI Mammalian Phenotype Level 4 2024
Set type: genes associated with a phenotype
Resource: http://www.informatics.jax.org/

Genes (22):
Kcnip3 L1cam Clk1 Slc38a10 Dst Wrnip1 Arhgef4 Tmem160 Fgf11 Tmem68 Aldh2 Trpv4 Rnf7 Xylb Fam110b Nos2 Tcf7 B9d1 Pdyn Kdm8 Abcd4 Elmod1

Set: Abnormal Response To Tactile Stimuli MP:0005316
